Stat1 (signal transducer and activator of transcription 1) (part 2 of 5)
Mus musculus, TFLink, small- and large-scale evidence

Targets, continued:
Cryl1, Crym, Cryz, Cryzl1, Cryzl2, Cs, Csad, Csdc2, Csde1, Cse1l, Csf1, Csf1r, Csf2, Csf2ra, Csf2rb, Csf2rb2, Csf3, Csf3r, Csgalnact1, Csgalnact2, Csk, Csmd1, Csmd3, Csn1s1, Csn1s2a,
Csnk1a1, Csnk1d, Csnk1e, Csnk1g1, Csnk1g2, Csnk1g3, Csnk2a1, Csnk2a2, Csnk2b, Cspg4, Cspg4b, Cspg5, Cspp1, Csrnp1, Csrnp2, Csrnp3, Csrp1, Csrp2, Cst12, Cst13, Cst3, Cst6, Cst7, Csta2, Csta3,
Cstad, Cstb, Cstdc2, Cstdc4, Cstf1, Cstf2, Cstf2t, Cstf3, Ct47, Ctbp1, Ctbp2, Ctbs, Ctc1, Ctcf, Ctdnep1, Ctdp1, Ctdsp1, Ctdsp2, Ctdspl, Ctdspl2, Ctf1, Ctf2, Cth, Cthrc1, Ctif,
Ctla2a, Ctla2b, Ctla4, Ctnna1, Ctnna3, Ctnnal1, Ctnnb1, Ctnnbip1, Ctnnbl1, Ctnnd1, Ctnnd2, Ctns, Ctps1, Ctps2, Ctr9, Ctrc, Ctrl, Ctsa, Ctsb, Ctsc, Ctsd, Ctse, Ctsg, Ctsh, Ctsk,
Ctsl, Ctso, Ctsr, Ctss, Ctsw, Ctsz, Cttn, Cttnbp2, Cttnbp2nl, Ctu1, Ctu2, Ctxn1, Ctxn2, Ctxn3, Ctxnd1, Cuedc1, Cuedc2, Cul1, Cul2, Cul3, Cul4a, Cul4b, Cul5, Cul7, Cul9,
Cuta, Cutc, Cux1, Cux2, Cwc15, Cwc22, Cwc25, Cwc27, Cwf19l1, Cwf19l2, Cwh43, Cx3cl1, Cx3cr1, Cxadr, Cxcl1, Cxcl10, Cxcl11, Cxcl12, Cxcl14, Cxcl15, Cxcl16, Cxcl17, Cxcl2, Cxcl3, Cxcl5,
Cxcl9, Cxcr1, Cxcr2, Cxcr3, Cxcr4, Cxcr5, Cxcr6, Cxxc1, Cxxc4, Cxxc5, Cyb561, Cyb561a3, Cyb561d1, Cyb561d2, Cyb5a, Cyb5b, Cyb5d1, Cyb5d2, Cyb5r1, Cyb5r3, Cyb5r4, Cyb5rl, Cyba, Cybb, Cybc1,
Cybrd1, Cyc1, Cycs, Cyfip1, Cyfip2, Cygb, Cyhr1, Cyld, Cym, Cyp11a1, Cyp17a1, Cyp1a1, Cyp1a2, Cyp1b1, Cyp20a1, Cyp21a1, Cyp24a1, Cyp26a1, Cyp26b1, Cyp27a1, Cyp2a5, Cyp2ab1, Cyp2b19, Cyp2d12, Cyp2j13,
Cyp2j9, Cyp2r1, Cyp2s1, Cyp2t4, Cyp2u1, Cyp2w1, Cyp39a1, Cyp3a11, Cyp3a16, Cyp46a1, Cyp4f13, Cyp4f16, Cyp4f17, Cyp4f18, Cyp4v3, Cyp4x1, Cyp51, Cyp8b1, Cyren, Cyria, Cyrib, Cys1, Cysltr1, Cysltr2, Cysrt1,
Cystm1, Cyth1, Cyth2, Cyth3, Cyth4, Cytip, Czib, D030025P21Rik, D130043K22Rik, D16Ertd472e, D17H6S53E, D2hgdh, D330020A13Rik, D3Ertd751e, D430041D05Rik, D5Ertd579e, D630036H23Rik, D630039A03Rik, D630044L22Rik, D630045J12Rik, D6Ertd527e, D7Ertd443e, D830039M14Rik, D8Ertd738e, D930020B18Rik,
D930048N14Rik, Daam1, Dab1, Dab2, Dab2ip, Dach1, Dact1, Dact3, Dad1, Dag1, Dagla, Daglb, Dalrd3, Dao, Dap, Dap3, Dapk1, Dapk2, Dapk3, Dapl1, Dapp1, Dars1, Dars2, Daw1, Daxx,
Dazap1, Dazap2, Dazl, Dbf4, Dbh, Dbi, Dbil5, Dbn1, Dbndd1, Dbndd2, Dbnl, Dbp, Dbr1, Dbt, Dcaf1, Dcaf10, Dcaf11, Dcaf12, Dcaf13, Dcaf15, Dcaf17, Dcaf4, Dcaf5, Dcaf6, Dcaf7,
Dcaf8, Dcakd, Dcbld2, Dcc, Dcdc2a, Dcdc2b, Dcdc2c, Dchs1, Dchs2, Dck, Dclk1, Dclk2, Dclre1a, Dclre1b, Dclre1c, Dcn, Dcp1a, Dcp1b, Dcp2, Dcph1, Dcpp1, Dcpp2, Dcps, Dcst1, Dctd,
Dctn1, Dctn2, Dctn3, Dctn4, Dctn5, Dctn6, Dctpp1, Dcun1d1, Dcun1d2, Dcun1d3, Dcun1d4, Dcun1d5, Dcxr, Dda1, Ddah1, Ddah2, Ddb1, Ddb2, Ddc, Ddhd1, Ddhd2, Ddi2, Ddias, Ddit3, Ddit4,
Ddit4l, Ddn, Ddo, Ddost, Ddr1, Ddr2, Ddrgk1, Ddt, Ddx1, Ddx10, Ddx11, Ddx17, Ddx18, Ddx19a, Ddx19b, Ddx20, Ddx21, Ddx23, Ddx24, Ddx25, Ddx27, Ddx31, Ddx39a, Ddx39b, Ddx3x,
Ddx3y, Ddx4, Ddx41, Ddx42, Ddx43, Ddx46, Ddx47, Ddx49, Ddx50, Ddx51, Ddx52, Ddx54, Ddx55, Ddx56, Ddx59, Ddx6, Ddx60, Deaf1, Decr1, Decr2, Dedd, Dedd2, Def6, Def8, Defa24,
Defb23, Defb29, Defb30, Defb36, Defb38, Defb39, Defb42, Defb48, Degs1, Dek, Dele1, Dennd10, Dennd11, Dennd1a, Dennd1b, Dennd1c, Dennd2a, Dennd2b, Dennd2c, Dennd2d, Dennd3, Dennd4a, Dennd4b, Dennd4c, Dennd5a,
Dennd6a, Dennd6b, Denr, Depdc1a, Depdc1b, Depdc5, Depdc7, Depp1, Deptor, Dera, Derl1, Derl2, Derl3, Derpc, Des, Desi1, Desi2, Det1, Deup1, Dexi, Dffa, Dffb, Dgat1, Dgat2, Dgcr2,
Dgcr6, Dgcr8, Dgka, Dgkd, Dgke, Dgkg, Dgkh, Dgki, Dgkq, Dgkz, Dglucy, Dguok, Dhcr24, Dhcr7, Dhdds, Dhdh, Dhfr, Dhodh, Dhps, Dhrs1, Dhrs11, Dhrs13, Dhrs2, Dhrs3, Dhrs4,
Dhrs7, Dhrs7b, Dhrs9, Dhtkd1, Dhx15, Dhx16, Dhx29, Dhx30, Dhx32, Dhx33, Dhx34, Dhx35, Dhx36, Dhx37, Dhx38, Dhx40, Dhx57, Dhx58, Dhx8, Dhx9, Diablo, Diaph1, Diaph2, Diaph3, Dicer1,
Dido1, Dimt1, Dio1, Dio3, Dip2a, Dip2b, Dip2c, Dipk1a, Dipk1b, Dipk1c, Dipk2a, Dipk2b, Diras1, Diras2, Dis3, Dis3l, Dis3l2, Disc1, Disp1, Disp2, Disp3, Dixdc1, Dkc1, Dkk1, Dkk3,
Dkkl1, Dlat, Dlc1, Dld, Dlec1, Dleu7, Dlg1, Dlg2, Dlg3, Dlg4, Dlg5, Dlgap2, Dlgap3, Dlgap4, Dlgap5, Dlk1, Dlk2, Dll1, Dll3, Dll4, Dlst, Dlx1, Dlx2, Dlx4, Dlx5,
Dlx6, Dmac1, Dmac2, Dmac2l, Dmap1, Dmbx1, Dmc1, Dmgdh, Dmkn, Dmp1, Dmpk, Dmrt1, Dmrt2, Dmrta1, Dmrta2, Dmrtb1, Dmrtc1a, Dmrtc1b, Dmrtc2, Dmtf1, Dmtn, Dmwd, Dmxl1, Dmxl2, Dna2,
Dnaaf1, Dnaaf10, Dnaaf19, Dnaaf2, Dnaaf4, Dnaaf5, Dnah1, Dnah10, Dnah11, Dnah12, Dnah17, Dnah2, Dnah6, Dnah7a, Dnah7c, Dnah9, Dnai1, Dnai2, Dnai3, Dnai4, Dnai7, Dnaja1, Dnaja2, Dnaja3, Dnaja4,
Dnajb1, Dnajb11, Dnajb12, Dnajb13, Dnajb14, Dnajb2, Dnajb3, Dnajb4, Dnajb5, Dnajb6, Dnajb8, Dnajb9, Dnajc1, Dnajc10, Dnajc11, Dnajc12, Dnajc13, Dnajc14, Dnajc15, Dnajc16, Dnajc17, Dnajc18, Dnajc19, Dnajc2, Dnajc22,
Dnajc24, Dnajc25, Dnajc27, Dnajc28, Dnajc3, Dnajc30, Dnajc4, Dnajc5, Dnajc5b, Dnajc6, Dnajc7, Dnajc8, Dnajc9, Dnal1, Dnal4, Dnali1, Dnase1l1, Dnase1l3, Dnase2a, Dnd1, Dner, Dnhd1, Dnlz, Dnm1, Dnm1l,
Dnm2, Dnm3, Dnmbp, Dnmt1, Dnmt3a, Dnmt3b, Dnmt3l, Dnpep, Dnph1, Dnttip1, Dnttip2, Doc2a, Doc2b, Doc2g, Dock1, Dock10, Dock11, Dock2, Dock3, Dock4, Dock5, Dock6, Dock7, Dock8, Dock9,
Dohh, Dok1, Dok2, Dok3, Dok4, Dok6, Dok7, Dolk, Dolpp1, Donson, Dop1a, Dop1b, Dot1l, Dpagt1, Dpcd, Dpep1, Dpep2, Dpep3, Dpf1, Dpf2, Dpf3, Dph1, Dph2, Dph3, Dph5,
Dph6, Dph7, Dpm1, Dpm2, Dpm3, Dpp10, Dpp3, Dpp4, Dpp6, Dpp7, Dpp8, Dpp9, Dppa3, Dpy19l1, Dpy19l3, Dpy19l4, Dpy30, Dpyd, Dpys, Dpysl2, Dpysl3, Dpysl5, Dqx1, Dr1, Dram1,
Dram2, Drap1, Draxin, Drc1, Drc10, Drc11, Drc11l, Drc12, Drc2, Drc3, Drc4, Drc7, Drc8, Drd1, Drg1, Drg2, Drgx, Drosha, Drp2, Dsc2, Dsc3, Dscam, Dscaml1, Dscc1, Dse,
Dsel, Dsg2, Dsg3, Dsg4, Dsn1, Dsp, Dspp, Dst, Dstn, Dstyk, Dtd1, Dtd2, Dtl, Dtnb, Dtnbp1, Dtwd1, Dtwd2, Dtx1, Dtx2, Dtx3, Dtx3l, Dtx4, Dtymk, Duox2, Duoxa1,
Duoxa2, Dus1l, Dus2, Dus3l, Dus4l, Dusp1, Dusp10, Dusp11, Dusp12, Dusp13, Dusp14, Dusp15, Dusp16, Dusp18, Dusp19, Dusp2, Dusp21, Dusp22, Dusp23, Dusp26, Dusp28, Dusp3, Dusp4, Dusp5, Dusp6,
Dusp7, Dusp8, Dusp9, Dut, Dux, Duxf4, Dvl1, Dvl2, Dvl3, Dxo, Dym, Dync1h1, Dync1i1, Dync1i2, Dync1li1, Dync1li2, Dync2h1, Dync2i1, Dync2li1, Dynll1, Dynll2, Dynlrb1, Dynlrb2, Dynlt1, Dynlt2b,
Dynlt3, Dynlt4, Dyrk1a, Dyrk1b, Dyrk2, Dyrk3, Dysf, Dzank1, Dzip1, Dzip1l, Dzip3, E030018B13Rik, E030030I06Rik, E130114P18Rik, E130116L18Rik, E130208F15Rik, E2f1, E2f2, E2f3, E2f4, E2f5, E2f6, E2f7, E2f8, E4f1,
Eaf1, Eaf2, Eapp, Ears2, Ebag9, Ebf1, Ebf2, Ebf3, Ebf4, Ebi3, Ebna1bp2, Ebp, Ebpl, Ecd, Ece1, Ece2, Ecel1, Ech1, Echdc1, Echdc2, Echdc3, Echs1, Eci1, Eci2, Eci3,
Ecm1, Ecpas, Ecrg4, Ecscr, Ecsit, Ect2, Ect2l, Eda, Edar, Edaradd, Edc3, Edc4, Eddm13, Edem1, Edem2, Edem3, Edf1, Edil3, Edn1, Edn2, Edn3, Ednrb, Edrf1, Eea1, Eed,
Eef1a1, Eef1a2, Eef1akmt1, Eef1akmt2, Eef1akmt3, Eef1akmt4, Eef1b2, Eef1d, Eef1e1, Eef1g, Eef2, Eef2k, Eef2kmt, Eefsec, Eeig1, Eeig2, Eepd1, Efcab11, Efcab12, Efcab14, Efcab15, Efcab3, Efcab5, Efcab6, Efcab7,
Efcab9, Efcc1, Efemp1, Efemp2, Efhb, Efhc1, Efhd1, Efhd2, Efl1, Efna1, Efna2, Efna3, Efna4, Efna5, Efnb1, Efnb2, Efnb3, Efr3a, Efs, Eftud2, Egf, Egfem1, Egfl6, Egfl7, Egfl8,
Egflam, Egfr, Egln1, Egln2, Egln3, Egr1, Egr2, Egr3, Egr4, Ehbp1, Ehbp1l1, Ehd1, Ehd2, Ehd3, Ehd4, Ehf, Ehhadh, Ehmt1, Ehmt2, Ei24, Eid1, Eid2, Eid2b, Eif1, Eif1a,
Eif1ad, Eif1ax, Eif1b, Eif2a, Eif2ak1, Eif2ak2, Eif2ak3, Eif2ak4, Eif2b1, Eif2b2, Eif2b3, Eif2b4, Eif2b5, Eif2d, Eif2s1, Eif2s2, Eif2s3x, Eif2s3y, Eif3a, Eif3b, Eif3c, Eif3d, Eif3e, Eif3f, Eif3g,
Eif3h, Eif3i, Eif3j1, Eif3k, Eif3l, Eif3m, Eif4a1, Eif4a2, Eif4a3, Eif4a3l1, Eif4b, Eif4e, Eif4e2, Eif4e3, Eif4ebp1, Eif4ebp2, Eif4enif1, Eif4g1, Eif4g2, Eif4g3, Eif4h, Eif5, Eif5a, Eif5a2, Eif5b,
Eif6, Eipr1, Elac1, Elac2, Elane, Elapor1, Elapor2, Elavl1, Elavl2, Elavl3, Elavl4, Elf1, Elf2, Elf3, Elf4, Elf5, Elfn1, Elfn2, Elk1, Elk3, Elk4, Ell, Ell2, Ell3, Elmo1,
Elmo2, Elmo3, Elmod1, Elmod2, Elmod3, Eln, Eloa, Elob, Eloc, Elof1, Elovl1, Elovl2, Elovl3, Elovl4, Elovl5, Elovl6, Elovl7, Elp1, Elp2, Elp3, Elp4, Elp5, Elp6, Emb, Emc1,
Emc10, Emc2, Emc3, Emc4, Emc6, Emc7, Emc8, Emc9, Emd, Eme1, Eme2, Emg1, Emid1, Emilin1, Emilin2, Eml1, Eml2, Eml3, Eml4, Eml5, Eml6, Emp1, Emp3, Emsy, Emx1,
Emx2, En1, Enah, Enc1, Endod1, Endog, Endou, Endov, Eng, Engase, Enho, Enkd1, Enkur, Eno1, Eno2, Eno3, Eno4, Enoph1, Enox1, Enox2, Enpep, Enpp1, Enpp4, Enpp5, Ensa,
Enthd1, Entpd1, Entpd2, Entpd3, Entpd5, Entpd6, Entpd7, Entpd8, Entr1, Entrep1, Entrep2, Entrep3, Eny2, Eogt, Eomes, Ep300, Ep400, Epas1, Epb41, Epb41l1, Epb41l2, Epb41l4a, Epb41l4b, Epb41l5, Epb42,
Epc1, Epc2, Epcam, Epdr1, Epg5, Epha1, Epha10, Epha2, Epha4, Epha5, Epha6, Epha7, Epha8, Ephb1, Ephb2, Ephb3, Ephb4, Ephb6, Ephx1, Ephx2, Ephx3, Ephx4, Epm2a, Epm2aip1, Epn1,
Epn2, Epn3, Epo, Epop, Epor, Eprs1, Eps15, Eps15l1, Eps8, Eps8l1, Eps8l2, Epsti1, Eral1, Erap1, Erbb2, Erbb3, Erbin, Erc1, Erc2, Ercc1, Ercc2, Ercc3, Ercc4, Ercc5, Ercc6,
Ercc6l, Ercc6l2, Ercc8, Ereg, Erfe, Erg, Erg28, Ergic1, Ergic2, Ergic3, Erh, Eri1, Eri2, Eri3, Erich1, Erich2, Erich3, Erich4, Erlec1, Erlin1, Erlin2, Ermp1, Ern1, Ero1a, Ero1b,
Erp27, Erp29, Erp44, Errfi1, Esam, Esco1, Esco2, Esd, Esf1, Esp1, Esp38, Espl1, Espn, Espnl, Esr1, Esr2, Esrp1, Esrp2, Esrra, Esrrb, Esrrg, Ess2, Esyt1, Esyt2, Esyt3,
Etaa1, Etf1, Etfa, Etfb, Etfbkmt, Etfdh, Etfrf1, Ethe1, Etl4, Etnk1, Etnk2, Etnppl, Ets1, Ets2, Etv1, Etv2, Etv3, Etv4, Etv5, Etv6, Eva1b, Eva1c, Evc, Evc2, Evi2a,
Evi2b, Evi5, Evi5l, Evl, Evpl, Evx1, Evx2, Ewsr1, Exd1, Exd2, Exo1, Exo5, Exoc1, Exoc1l, Exoc2, Exoc3, Exoc3l4, Exoc4, Exoc5, Exoc6, Exoc6b, Exoc7, Exoc8, Exog, Exosc1,
Exosc10, Exosc2, Exosc3, Exosc4, Exosc5, Exosc7, Exosc8, Exosc9, Exph5, Ext1, Ext2, Extl1, Extl2, Extl3, Eya1, Eya2, Eya3, Ezh1, Ezh2, Ezr, F10, F11r, F12, F2, F2r,
F2rl1, F2rl2, F2rl3, F3, F5, F7, F8, F830016B08Rik, F8a, F930015N05Rik, Fa2h, Faah, Faap100, Faap20, Faap24, Fabp1, Fabp12, Fabp3, Fabp4, Fabp5, Fabp7, Fabp9, Fadd, Fads1, Fads2,
Fads3, Fads6, Faf1, Faf2, Fah, Fahd1, Fahd2a, Faim, Faim2, Fam107a, Fam107b, Fam110a, Fam110b, Fam110c, Fam111a, Fam114a1, Fam114a2, Fam117a, Fam117b, Fam120a, Fam120b, Fam120c, Fam124a, Fam131a, Fam131b,
Fam133b, Fam135a, Fam135b, Fam13a, Fam13b, Fam13c, Fam149a, Fam149b, Fam151b, Fam161a, Fam161b, Fam162a, Fam163a, Fam163b, Fam167a, Fam167b, Fam168a, Fam168b, Fam169b, Fam171a1, Fam171a2, Fam171b, Fam174a, Fam174b, Fam174c,
Fam178b, Fam180a, Fam181a, Fam181b, Fam184a, Fam184b, Fam185a, Fam186a, Fam187a, Fam187b, Fam193a, Fam193b, Fam199x, Fam204a, Fam20a, Fam20b, Fam20c, Fam216a, Fam217b, Fam219a, Fam219b, Fam220a, Fam221a, Fam221b, Fam222a,
Fam222b, Fam227a, Fam227b, Fam228b, Fam229a, Fam229b, Fam234a, Fam234b, Fam240a, Fam240b, Fam241a, Fam241b, Fam25a, Fam32a, Fam3a, Fam3c, Fam43a, Fam47e, Fam50a, Fam53a, Fam53b, Fam53c, Fam72a, Fam76a, Fam76b,
Fam78a, Fam78b, Fam81a, Fam89a, Fam89b, Fam8a1, Fam90a1a, Fam90a1b, Fam91a1, Fam98a, Fam98b, Fam98c, Fan1, Fanca, Fancb, Fancc, Fancd2, Fance, Fancf, Fancg, Fanci, Fancl, Fancm, Fank1, Fap,
Far1, Far2, Farp1, Farp2, Fars2, Farsa, Farsb, Fas, Fasl, Fasn, Fastk, Fastkd1, Fastkd2, Fastkd3, Fastkd5, Fat1, Fate1, Fau, Fbf1, Fbh1, Fbl, Fblim1, Fbln1, Fbln2, Fbln5,
Fbln7, Fbn1, Fbn2, Fbp1, Fbp2, Fbrs, Fbrsl1, Fbxl12, Fbxl13, Fbxl14, Fbxl15, Fbxl16, Fbxl17, Fbxl18, Fbxl19, Fbxl2, Fbxl20, Fbxl21, Fbxl3, Fbxl4, Fbxl5, Fbxl6, Fbxl7, Fbxl8, Fbxl9,
Fbxo10, Fbxo11, Fbxo15, Fbxo17, Fbxo2, Fbxo21, Fbxo22, Fbxo24, Fbxo25, Fbxo27, Fbxo28, Fbxo3, Fbxo30, Fbxo31, Fbxo32, Fbxo33, Fbxo34, Fbxo36, Fbxo38, Fbxo39, Fbxo4, Fbxo40, Fbxo41, Fbxo42, Fbxo43,
Fbxo44, Fbxo45, Fbxo46, Fbxo47, Fbxo48, Fbxo5, Fbxo6, Fbxo7, Fbxo8, Fbxo9, Fbxw10, Fbxw11, Fbxw17, Fbxw2, Fbxw27, Fbxw4, Fbxw5, Fbxw7, Fbxw8, Fbxw9, Fcamr, Fcer1g, Fcf1, Fcgbp, Fcgr1,
Fcgr2b, Fcgr3, Fcgr4, Fcgrt, Fcho1, Fcho2, Fchsd1, Fchsd2, Fcmr, Fcna, Fcor, Fcrl1, Fcrl2, Fcrl5, Fcrlb, Fcsk, Fdft1, Fdps, Fdx1, Fdx2, Fdxacb1, Fdxr, Fech, Fem1a, Fem1al,
Fem1b, Fem1c, Fen1, Fer, Fer1l4, Fer1l5, Ferd3l, Fermt1, Fermt2, Fermt3, Ferry3, Fes, Fetub, Fev, Fez1, Fez2, Fezf1, Ffar2, Ffar4, Fga, Fgb, Fgd1, Fgd2, Fgd3, Fgd4,
Fgd5, Fgd6, Fgf1, Fgf11, Fgf12, Fgf13, Fgf14, Fgf15, Fgf16, Fgf17, Fgf18, Fgf2, Fgf20, Fgf21, Fgf22, Fgf23, Fgf3, Fgf4, Fgf5, Fgf6, Fgf7, Fgf8, Fgf9, Fgfbp1, Fgfbp3,
Fgfr1, Fgfr1op2, Fgfr2, Fgfr3, Fgfr4, Fgfrl1, Fggy, Fgl1, Fgl2, Fgr, Fh1, Fhad1, Fhdc1, Fhip1a, Fhip1b, Fhip2a, Fhip2b, Fhit, Fhl2, Fhl3, Fhl4, Fhod1, Fhod3, Fibcd1, Fibin,
Fibp, Ficd, Fig4, Figla, Fignl1, Filip1, Filip1l, Fimp1, Fip1l1, Fis1, Fitm2, Fiz1, Fjx1, Fkbp10, Fkbp11, Fkbp14, Fkbp15, Fkbp1a, Fkbp1b, Fkbp2, Fkbp3, Fkbp4, Fkbp5, Fkbp6, Fkbp7,
Fkbp8, Fkbp9, Fkbpl, Fkrp, Fktn, Flacc1, Flad1, Flcn, Flg2, Fli1, Flii, Flna, Flnb, Flot1, Flot2, Flrt1, Flrt2, Flrt3, Flt1, Flt3, Flt3l, Flt4, Flvcr1, Flvcr2, Flywch1,
Flywch2, Fmc1, Fmn1, Fmn2, Fmnl1, Fmnl2, Fmnl3, Fmo1, Fmo2, Fmo5, Fmo9, Fmod, Fmr1, Fn1, Fn3k, Fn3krp, Fnbp1, Fnbp1l, Fnbp4, Fndc1, Fndc10, Fndc11, Fndc3a, Fndc3b, Fndc4,
Fndc5, Fndc7, Fndc9, Fnip1, Fnip2, Fnta, Fntb, Focad, Folr1, Folr2, Fos, Fosb, Fosl1, Fosl2, Foxa1, Foxa3, Foxb1, Foxb2, Foxc1, Foxc2, Foxd1, Foxd2, Foxd4, Foxf1, Foxf2,
Foxi1, Foxi2, Foxi3, Foxj1, Foxj2, Foxj3, Foxk1, Foxk2, Foxl1, Foxl2, Foxl3, Foxm1, Foxn1, Foxn2, Foxn3, Foxn4, Foxo1, Foxo3, Foxo4, Foxo6, Foxp1, Foxp2, Foxp3, Foxp4, Foxq1,
Foxr1, Foxred1, Foxred2, Foxs1, Fpgs, Fpgt, Fpr1, Fpr2, Fpr3, Fra10ac1, Fras1, Frat1, Frat2, Frem3, Frg1, Frg2f1, Frmd3, Frmd4a, Frmd4b, Frmd5, Frmd6, Frmd7, Frmd8, Frmpd1, Frrs1l,
Frs2, Frs3, Fry, Fryl, Frzb, Fscn1, Fscn2, Fscn3, Fsd1, Fsd1l, Fsip1, Fsip2, Fst, Fstl1, Fstl3, Fstl4, Fstl5, Ftcd, Ftdc1, Ftdc2, Fth1, Ftl1, Fto, Ftsj1, Ftsj3,
Fubp1, Fubp3, Fuca1, Fuca2, Fundc1, Fundc2, Fuom, Furin, Fus, Fut1, Fut10, Fut2, Fut2b, Fut4, Fut7, Fut8, Fut9, Fuz, Fv1, Fxn, Fxr1, Fxr2, Fxyd1, Fxyd3, Fxyd4,
Fxyd5, Fxyd6, Fxyd7, Fyb1, Fyb2, Fyco1, Fyn, Fyttd1, Fzd1, Fzd2, Fzd3, Fzd4, Fzd5, Fzd6, Fzd7, Fzd9, Fzr1, G2e3, G3bp1, G3bp2, G430095P16Rik, G6pc3, G6pdx, Gaa, Gab1,
Gab2, Gab3, Gabarap, Gabarapl1, Gabarapl2, Gabbr1, Gabbr2, Gabpa, Gabpb1, Gabpb2, Gabra2, Gabra4, Gabra5, Gabrb1, Gabrb3, Gabrd, Gabrg2, Gabrg3, Gabrp, Gabrq, Gabrr2, Gad1, Gad2, Gadd45a, Gadd45b,
Gadd45g, Gadd45gip1, Gadl1, Gak, Gal, Gal3st1, Gal3st3, Gal3st4, Galc, Gale, Galk1, Galk2, Galm, Galns, Galnt1, Galnt10, Galnt11, Galnt12, Galnt14, Galnt15, Galnt16, Galnt17, Galnt18, Galnt2, Galnt3,
Galnt4, Galnt6, Galnt7, Galnt9, Galntl5, Galp, Galr2, Galr3, Galt, Gamt, Gan, Ganab, Ganc, Gap43, Gapdh, Gapdhs, Gapt, Gapvd1, Gar1, Garem1, Garem2, Garin1a, Garin1b, Garin2, Garin3,
Garin4, Garin5a, Garin5b, Garnl3, Garre1, Gars1, Gart, Gas1, Gas2, Gas2l1, Gas2l2, Gas2l3, Gas6, Gas7, Gask1b, Gata1, Gata2, Gata3, Gata3os, Gata3un, Gata4, Gata5, Gata6, Gatad1, Gatad2a,
Gatad2b, Gatb, Gatc, Gatd1, Gatd3a, Gatm, Gba1, Gba2, Gbe1, Gbf1, Gbgt1, Gbp10, Gbp11, Gbp2, Gbp2b, Gbp4, Gbp5, Gbp6, Gbp7, Gbp8, Gbp9, Gbx1, Gbx2, Gca, Gcat,
Gcc1, Gcc2, Gcdh, Gcfc2, Gcgr, Gch1, Gchfr, Gck, Gckr, Gclc, Gclm, Gcn1, Gcnt1, Gcnt2, Gcnt4, Gcnt7, Gcsam, Gcsh, Gda, Gdap1, Gdap1l1, Gdap2, Gde1, Gdf1, Gdf11,
Gdf15, Gdf5, Gdf6, Gdf7, Gdf9, Gdi1, Gdi2, Gdnf, Gdpd1, Gdpd2, Gdpd3, Gdpd4, Gdpd5, Gdpgp1, Gem, Gemin2, Gemin4, Gemin5, Gemin6, Gemin7, Gemin8, Gen1, Get1, Get3, Get4,
Gfap, Gfer, Gfi1, Gfi1b, Gfm1, Gfm2, Gfod1, Gfod2, Gfpt1, Gfpt2, Gfra1, Gfra2, Gfra3, Gfra4, Gfus, Gga1, Gga2, Gga3, Ggact, Ggct, Ggcx, Ggh, Ggn, Ggnbp1, Ggnbp2,
Ggps1, Ggt1, Ggt5, Ggt7, Ggta1, Gh, Ghdc, Ghitm, Ghr, Ghrh, Ghsr, Gid4, Gid8, Gigyf1, Gigyf2, Gimap1, Gimap5, Gimap6, Gimap7, Gimap8, Gimap9, Gin1, Ginm1, Gins1, Gins2,
Gins3, Gins4, Gip, Gipc1, Gipc2, Gipc3, Gipr, Git1, Git2, Gja1, Gja3, Gja4, Gja5, Gjb1, Gjb4, Gjb6, Gjc1, Gjc2, Gjd2, Gjd3, Gje1, Gk, Gk5, Gkap1, Gla,
Glb1, Glb1l, Glcci1, Glce, Gldc, Gldn, Gle1, Glg1, Gli1, Gli2, Gli3, Glipr1, Glipr2, Glis1, Glis2, Glis3, Glmn, Glmp, Glo1, Glod4, Glp1r, Glra1, Glrp1, Glrx, Glrx2,
Glrx3, Glrx5, Gls, Gls2, Glt1d1, Glt28d2, Glt6d2, Glt8d1, Glt8d2, Gltd3, Gltp, Glud1, Glul, Glyat, Glyr1, Gm10113, Gm10160, Gm10190, Gm10277, Gm10300, Gm10306, Gm10308, Gm10309, Gm10382, Gm10384,
Gm10392, Gm10401, Gm10406, Gm10428, Gm1043, Gm10447, Gm10521, Gm10549, Gm10563, Gm10642, Gm10643, Gm10644, Gm10645, Gm10654, Gm10699, Gm10715, Gm10717, Gm10718, Gm10719, Gm10720, Gm10722, Gm10762, Gm10775, Gm10778, Gm10800,
Gm10801, Gm10837, Gm10840, Gm10912, Gm10941, Gm10961, Gm10964, Gm10974, Gm11027, Gm11032, Gm11037, Gm11042, Gm11060, Gm11084, Gm11096, Gm1110, Gm11110, Gm11146, Gm11168, Gm11175, Gm11214, Gm1123, Gm11437, Gm11444, Gm11627,
Gm11733, Gm11992, Gm12185, Gm12258, Gm12353, Gm12689, Gm12728, Gm128, Gm13030, Gm13090, Gm13547, Gm136, Gm13889, Gm14137, Gm14190, Gm14325, Gm14401, Gm14548, Gm14569, Gm15217, Gm15446, Gm15517, Gm15557, Gm16181, Gm16253,
Gm17087, Gm17268, Gm17349, Gm17387, Gm17455, Gm17535, Gm17581, Gm17655, Gm19426, Gm19684, Gm20379, Gm20390, Gm20403, Gm20422, Gm20431, Gm20441, Gm20449, Gm20458, Gm20479, Gm20481, Gm20489, Gm20503, Gm20509, Gm20517, Gm20518,
Gm20521, Gm20532, Gm20537, Gm20538, Gm20547, Gm20661, Gm20662, Gm20671, Gm20683, Gm20695, Gm20696, Gm20708, Gm20715, Gm20721, Gm21738, Gm2174, Gm21886, Gm21903, Gm21969, Gm21974, Gm21981, Gm21985, Gm21992, Gm2237, Gm26566,
Gm26596, Gm266, Gm26620, Gm26741, Gm26920, Gm26938, Gm26965, Gm27021, Gm27029, Gm28036, Gm28038, Gm28041, Gm28042, Gm28043, Gm28044, Gm28047, Gm28051, Gm28053, Gm28305, Gm28308, Gm28539, Gm28557, Gm28778, Gm29094, Gm29394,
Gm29427, Gm29609, Gm2a, Gm3086, Gm3248, Gm3336, Gm3468, Gm3604, Gm3625, Gm37240, Gm37389, Gm3739, Gm37988, Gm4131, Gm42420, Gm42669, Gm42674, Gm42688, Gm42791, Gm42878, Gm42957, Gm43302, Gm43517, Gm43552, Gm43720,
Gm43738, Gm44503, Gm4491, Gm4779, Gm4841, Gm4847, Gm4861, Gm49342, Gm49486, Gm49948, Gm5089, Gm5113, Gm5134, Gm5141, Gm5148, Gm5150, Gm525, Gm527, Gm5414, Gm5431, Gm5444, Gm5447, Gm5464, Gm5468, Gm5475,
Gm5617, Gm6034, Gm614, Gm6658, Gm6871, Gm6899, Gm7008, Gm8113, Gm8206, Gm826, Gm8369, Gm973, Gm9758, Gm9776, Gm9817, Gm9837, Gm9903, Gm9922, Gm9925, Gm9936, Gm9945, Gm9949, Gm9955, Gm9958, Gm9961,
Gm9978, Gmcl1, Gmds, Gmeb1, Gmeb2, Gmfb, Gmfg, Gmip, Gml, Gml2, Gmnn, Gmppa, Gmppb, Gmpr, Gmpr2, Gmps, Gna11, Gna12, Gna13, Gna14, Gna15, Gnai2, Gnai3, Gnal, Gnao1,
Gnaq, Gnas, Gnat1, Gnat2, Gnat3, Gnaz, Gnb1, Gnb1l, Gnb2, Gnb4, Gne, Gng10, Gng11, Gng12, Gng13, Gng14, Gng2, Gng3, Gng4, Gng5, Gng7, Gng8, Gngt2, Gnl1, Gnl2,
Gnl3, Gnl3l, Gnmt, Gnpat, Gnpda1, Gnpda2, Gnpnat1, Gnptab, Gnptg, Gns, Golga1, Golga2, Golga3, Golga4, Golga5, Golga7, Golgb1, Golim4, Golm1, Golm2, Golph3, Golph3l, Golt1a, Golt1b, Gon4l,
Gon7, Gopc, Gorab, Gorasp1, Gorasp2, Gosr1, Gosr2, Got1, Got1l1, Got2, Gp1bb, Gp9, Gpa33, Gpaa1, Gpalpp1, Gpam, Gpank1, Gpat2, Gpat3, Gpat4, Gpatch1, Gpatch11, Gpatch2, Gpatch2l, Gpatch3,
Gpatch4, Gpatch8, Gpbp1, Gpbp1l1, Gpc1, Gpc2, Gpc3, Gpc4, Gpc5, Gpc6, Gpcpd1, Gpd1, Gpd1l, Gpd2, Gper1, Gphn, Gphr, Gpi1, Gpkow, Gpld1, Gpm6b, Gpn1, Gpn2, Gpn3, Gpnmb,
Gpr101, Gpr107, Gpr108, Gpr132, Gpr135, Gpr137, Gpr137b, Gpr137c, Gpr139, Gpr141, Gpr141b, Gpr143, Gpr146, Gpr149, Gpr151, Gpr152, Gpr153, Gpr155, Gpr156, Gpr157, Gpr158, Gpr15lg, Gpr160, Gpr161, Gpr162,
Gpr171, Gpr173, Gpr174, Gpr176, Gpr179, Gpr18, Gpr180, Gpr183, Gpr19, Gpr21, Gpr22, Gpr27, Gpr3, Gpr31, Gpr33, Gpr34, Gpr35, Gpr37, Gpr37l1, Gpr39, Gpr45, Gpr55, Gpr6, Gpr61, Gpr63,
Gpr65, Gpr68, Gpr75, Gpr83, Gpr84, Gpr85, Gpr88, Gprasp1, Gprasp3, Gprc5a, Gprc5b, Gprc5c, Gprin3, Gps1, Gps2, Gpsm1, Gpsm2, Gpsm3, Gpt, Gpt2, Gpx1, Gpx2, Gpx3, Gpx4, Gpx7,
Gpx8, Gramd1a, Gramd1b, Gramd1c, Gramd2a, Gramd2b, Gramd4, Grap, Grap2, Grb10, Grb14, Grb2, Grb7, Grcc10, Greb1, Greb1l, Grem1, Grem2, Grep1, Grhl1, Grhl2, Grhl3, Grhpr, Gria1, Gria2,
Gria3, Grid1, Grid2ip, Grifin, Grik1, Grik2, Grik3, Grik4, Grik5, Grin1, Grin2a, Grin2b, Grin2c, Grin2d, Grin3a, Grin3b, Grina, Grip1, Grip2, Gripap1, Grk1, Grk2, Grk3, Grk4, Grk5,
Grk6, Grm1, Grm2, Grm3, Grm4, Grm6, Grm7, Grm8, Grn, Grp, Grpel1, Grpel2, Grsf1, Grtp1, Grwd1, Gsap, Gsc2, Gscdt, Gsdma, Gsdma3, Gsdmd, Gsdme, Gse1, Gsg1, Gsg1l2,
Gsk3a, Gsk3b, Gskip, Gsn, Gspt1, Gspt2, Gsr, Gss, Gsta2, Gsta3, Gsta4, Gstcd, Gstk1, Gstm1, Gstm4, Gstm5, Gstm6, Gstm7, Gsto1, Gsto2, Gstp1, Gstp3, Gstt1, Gstt2, Gstt3,
Gstz1, Gsx2, Gtf2a1, Gtf2a1l, Gtf2a2, Gtf2b, Gtf2e1, Gtf2e2, Gtf2f1, Gtf2f2, Gtf2h1, Gtf2h2, Gtf2h3, Gtf2h4, Gtf2h5, Gtf2i, Gtf2ird1, Gtf2ird2, Gtf3a, Gtf3c1, Gtf3c2, Gtf3c3, Gtf3c4, Gtf3c5, Gtf3c6,
Gtpbp1, Gtpbp10, Gtpbp2, Gtpbp3, Gtpbp4, Gtpbp6, Gtpbp8, Gtse1, Gtsf1, Guca1b, Guca2a, Gucd1, Gucy1a1, Gucy1a2, Gucy1b1, Gucy1b2, Guf1, Guk1, Gulp1, Gusb, Gvin1, Gxylt1, Gxylt2, Gyg1, Gypa,
Gypc, Gys1, Gys2, Gzf1, Gzmb, Gzmc, Gzmk, Gzmm, H13, H1f0, H1f1, H1f10, H1f2, H1f3, H1f4, H1f5, H1f6, H1f8, H1f9, H2-Aa, H2-Ab1, H2-D1, H2-DMb1, H2-DMb2, H2-Eb1,
H2-K1, H2-M11, H2-M3, H2-M5, H2-Oa, H2-Ob, H2-Q1, H2-Q10, H2-Q2, H2-Q4, H2-Q6, H2-Q7, H2-T10, H2-T13, H2-T22, H2-T23, H2-T24, H2-T25, H2-T5, H2ac1, H2ac10, H2ac11, H2ac12, H2ac13, H2ac15,
H2ac18, H2ac20, H2ac21, H2ac22, H2ac23, H2ac25, H2ac4, H2ac6, H2ac7, H2ac8, H2aj, H2ax, H2az1, H2az2, H2bc1, H2bc12, H2bc14, H2bc18, H2bc21, H2bc22, H2bc27, H2bc3, H2bc4, H2bc7, H2bc9,
H3-3a, H3c1, H3c2, H4c1, H60b, H6pd, Haao, Habp4, Hacd1, Hacd2, Hacd3, Hacd4, Hace1, Hacl1, Hacl2, Hadh, Hadha, Hadhb, Hagh, Haghl, Hal, Hand1, Hap1, Hapln2, Hapln4,
Harbi1, Hars1, Hars2, Has2, Has3, Haspin, Hat1, Haus1, Haus2, Haus3, Haus4, Haus5, Haus6, Haus7, Haus8, Havcr1, Havcr2, Hax1, Hbb-y, Hbegf, Hbp1, Hbq1a, Hbq1b, Hbs1l, Hc,
Hcar1, Hcar2, Hccs, Hcfc1, Hcfc1r1, Hcfc2, Hcls1, Hcn1, Hcn2, Hcn3, Hcn4, Hcrtr1, Hcrtr2, Hcst, Hdac1, Hdac10, Hdac11, Hdac4, Hdac5, Hdac6, Hdac7, Hdac8, Hdc, Hddc2, Hddc3,
Hdgf, Hdgfl1, Hdgfl2, Hdgfl3, Hdhd2, Hdhd3, Hdhd5, Hdlbp, Heatr1, Heatr3, Heatr5a, Heatr5b, Heatr6, Hebp1, Hebp2, Heca, Hectd1, Hectd2, Hectd3, Hectd4, Hecw1, Hecw2, Heg1, Helb, Hells,
Helq, Helz, Helz2, Hemk1, Hemk2, Henmt1, Hepacam2, Herc1, Herc2, Herc3, Herc4, Herc6, Herpud1, Herpud2, Hes1, Hes2, Hes5, Hes6, Hes7, Hexa, Hexb, Hexd, Hexim1, Hexim2, Hey2,
Heyl, Hfe, Hfm1, Hgf, Hgfac, Hgh1, Hgs, Hgsnat, Hhat, Hhex, Hhip, Hhipl1, Hhipl2, Hibadh, Hibch, Hic1, Hic2, Hid1, Hif1a, Hif1an, Hif3a, Higd1a, Higd2a, Hikeshi, Hilpda,
Hinfp, Hint1, Hint2, Hint3, Hip1, Hip1r, Hipk1, Hipk2, Hipk3, Hipk4, Hira, Hirip3, Hist1h2ap, Hivep1, Hivep2, Hivep3, Hjurp, Hjv, Hk1, Hk2, Hk3, Hkdc1, Hlcs, Hlf, Hltf,
Hlx, Hmbox1, Hmbs, Hmces, Hmcn1, Hmcn2, Hmg20a, Hmg20b, Hmga1, Hmga2, Hmgb1, Hmgb2, Hmgb3, Hmgcl, Hmgcll1, Hmgcr, Hmgcs1, Hmgn1, Hmgn2, Hmgn3, Hmgn5, Hmgxb3, Hmgxb4, Hmmr, Hmox1,
Hmox2, Hmx1, Hmx2, Hmx3, Hnf1a, Hnf1b, Hnf4a, Hnmt, Hnrnpa0, Hnrnpa1, Hnrnpa2b1, Hnrnpa3, Hnrnpab, Hnrnpc, Hnrnpd, Hnrnpdl, Hnrnpf, Hnrnph1, Hnrnph2, Hnrnph3, Hnrnpk, Hnrnpl, Hnrnpll, Hnrnpm, Hnrnpr,
Hnrnpu, Hnrnpul1, Hnrnpul2, Hoga1, Homer1, Homer2, Homer3, Homez, Hook1, Hook2, Hook3, Hopx, Hormad1, Hormad2, Hoxa1, Hoxa10, Hoxa11, Hoxa2, Hoxa3, Hoxa4, Hoxa5, Hoxa7, Hoxa9, Hoxb1, Hoxb13,
Hoxb2, Hoxb3, Hoxb4, Hoxb5, Hoxb6, Hoxb7, Hoxb9, Hoxc10, Hoxc12, Hoxc4, Hoxc5, Hoxc6, Hoxc8, Hoxc9, Hoxd1, Hoxd10, Hoxd12, Hoxd13, Hoxd3, Hoxd4, Hoxd8, Hoxd9, Hp, Hp1bp3, Hpca,
Hpcal1, Hpcal4, Hpd, Hpdl, Hpf1, Hpgd, Hpgds, Hpn, Hprt1, Hps1, Hps3, Hps4, Hps5, Hps6, Hpse, Hr, Hras, Hrct1, Hrh1, Hrh2, Hrh3, Hrk, Hrob, Hs1bp3, Hs2st1,
Hs3st1, Hs3st2, Hs3st3a1, Hs3st3b1, Hs3st5, Hs3st6, Hs6st1, Hs6st2, Hs6st3, Hsbp1, Hsbp1l1, Hscb, Hsd11b1, Hsd11b2, Hsd17b1, Hsd17b10, Hsd17b11, Hsd17b12, Hsd17b14, Hsd17b2, Hsd17b4, Hsd17b7, Hsd17b8, Hsd3b2, Hsd3b7,
Hsdl1, Hsdl2, Hsf1, Hsf2, Hsf2bp, Hsf4, Hsf5, Hsh2d, Hsp90aa1, Hsp90ab1, Hsp90b1, Hspa12a, Hspa12b, Hspa13, Hspa14, Hspa1a, Hspa1b, Hspa1l, Hspa2, Hspa4, Hspa4l, Hspa5, Hspa8, Hspa9, Hspb1,
Hspb2, Hspb6, Hspb7, Hspb8, Hspb9, Hspbap1, Hspbp1, Hspd1, Hspe1, Hspg2, Hsph1, Htatip2, Htatsf1, Htr1a, Htr1b, Htr1f, Htr2b, Htr3a, Htr3b, Htr4, Htr6, Htr7, Htra1, Htra2, Htra3,
Htra4, Hunk, Hus1, Hus1b, Huwe1, Hvcn1, Hyal1, Hyal2, Hyal3, Hycc1, Hycc2, Hydin, Hyi, Hykk, Hyls1, Hyou1, Hypk, Iah1, Iapp, Iars1, Iars2, Iba57, Ibtk, Ica1, Ica1l
